fatty acid elongation
Xenopus tropicalis, Gene Ontology annotations

The elongation of a fatty acid chain by the sequential addition of two-carbon units.

Identifier: GO:0030497
Parent terms: is a fatty acid biosynthetic process
Child terms with annotated genes: fatty acid elongation, saturated fatty acid (8); fatty acid elongation, unsaturated fatty acid (8)
Aspect: biological process
Evidence codes: IBA biological aspect of ancestor

Genes annotated directly: involved in, IBA (4):
hacd1, hacd2, hacd3, hacd4

Further genes annotated to more specific terms (8):
- elovl3 (ELOVL fatty acid elongase 3)
- elovl5 (ELOVL fatty acid elongase 5)
- elovl7 (ELOVL fatty acid elongase 7)
- elovl4 (ELOVL fatty acid elongase 4)
- elovl2 (ELOVL fatty acid elongase 2)
- MGC115163 (hypothetical protein MGC115163)
- elovl6 (ELOVL fatty acid elongase 6)
- elovl1 (ELOVL fatty acid elongase 1)
